Organism: Caenorhabditis elegans
Source: Gene Ontology annotations
Aspect: biological process
Evidence codes: IEA electronic annotation; IGI genetic interaction; IMP mutant phenotype

Genes annotated directly (26):
- ain-1 (ALG-1 INteracting protein): involved in, IGI with ain-2 PMID:25432023; IGI with egl-1 PMID:25432023; IGI with ced-4 PMID:25432023; IGI with ced-3 PMID:25432023; 3 more
- ain-2 (ALG-1): involved in, IGI with ain-1 PMID:25432023
- alg-1 (Protein argonaute-1): involved in, IGI with ced-3 PMID:25432023
- ced-3 (Cell death protein 3 subunit p17): involved in, IGI with alg-1 PMID:25432023; IGI with lin-28 PMID:25432023; IGI with lin-28, ain-1, disl-2, ain-1 PMID:25432023; IGI with ain-1 PMID:25432023
- ced-4 (Cell death protein 4): involved in, IGI with ain-1 PMID:25432023
- daf-12 (Nuclear hormone receptor HR3;Nuclear hormone receptor family member daf-12): involved in, IMP PMID:12871707
- daf-2 (Insulin-like receptor subunit beta;Protein kinase domain-containing protein;receptor protein-tyrosine kinase): involved in, IGI with alg-1 PMID:21471153; IGI with daf-12 PMID:21471153; IGI with sea-2 PMID:21471153
- dcr-1 (Death-promoting deoxyribonuclease): involved in, IMP PMID:11641272
- disl-2 (DIS3-like exonuclease 2): involved in, IGI with ced-3, ain-1 PMID:25432023
- dre-1 (F-box domain-containing protein;F-box protein dre-1): involved in, IMP PMID:17336909
- egl-1 (Programmed cell death activator egl-1): involved in, IGI with ain-1 PMID:25432023
- hbl-1 (C2H2-type domain-containing protein;Hunchback-like protein): involved in, IMP PMID:12737799; IGI with let-7 PMID:12737800; IGI with lin-41 PMID:12737800; IEA
- lin-14 (Protein lin-14): involved in, IGI with ced-3, ain-1 PMID:25432023
- lin-28 (Protein lin-28): involved in, IMP PMID:12871707; IGI with sea-2 PMID:21471153; IGI with ced-3 PMID:25432023; IGI with ced-3, ain-1 PMID:25432023
- lin-29 (C2H2-type domain-containing protein;Zinc finger transcription factor lin-29): involved in, IMP PMID:17199042
- lin-41 (Protein lin-41): involved in, IMP PMID:10882102
- lin-42 (PAS domain-containing protein;Period protein homolog lin-42): involved in, IMP PMID:16300753
- lin-46 (MoeA N-terminal and linker domain-containing protein): involved in, IMP PMID:15073154
- lin-66 (GATA-type domain-containing protein): involved in, IMP PMID:17139256; IGI with sea-2 PMID:21471153
- mab-10 (NAB transcription cofactor mab-10): involved in, IMP PMID:21862562
- nhl-2 (B box-type domain-containing protein): involved in, IGI with alg-1 PMID:19269369; IGI with cgh-1 PMID:19269369; IGI with lin-41 PMID:19269369; IGI with mir-48 PMID:19269369; 2 more
- pash-1 (DRBM domain-containing protein): involved in, IMP PMID:15531879
- sea-2 (Signal element on autosome protein 2): involved in, IGI with lin-66 PMID:21471153; IGI with lin-28 PMID:21471153; IMP PMID:21471153
- sel-7 (Putative transcription factor sel-7): involved in, IMP PMID:19500563
- sop-2 (Polycomb protein sop-2;SAM domain-containing protein): involved in, IMP PMID:18245856
- xrn-2 (5'-3' exoribonuclease 2 homolog): involved in, IGI with let-7 PMID:19734881

Further genes annotated to more specific terms (1):
blmp-1

GO term: regulation of development, heterochronic
Any process that modulates the consistent predetermined time point at which an integrated living unit or organism progresses from an initial condition to a later condition and the rate at which this time point is reached.
Identifier: GO:0040034
Synonyms: heterochronic regulation of development; temporal regulation of development
Parent terms: is a regulation of developmental process
Child terms with annotated genes: negative regulation of development, heterochronic (1); positive regulation of development, heterochronic (1); regulation of nematode larval development, heterochronic (3)
